glial cell differentiation
Rattus norvegicus, Gene Ontology annotations

The process in which a relatively unspecialized cell acquires the specialized features of a glial cell.

Identifier: GO:0010001
Synonyms: glia cell differentiation; neuroglia differentiation
Parent terms: is a cell differentiation; part of gliogenesis
Child terms with annotated genes: microglia differentiation (19); Schwann cell differentiation (53); glial cell fate commitment (18); glial cell development (157); astrocyte differentiation (70); oligodendrocyte differentiation (109); radial glial cell differentiation (16)
Aspect: biological process
Evidence codes: IBA biological aspect of ancestor; IDA direct assay; IEA electronic annotation; IEP expression pattern; IGI genetic interaction; IMP mutant phenotype; ISO sequence orthology; ISS sequence or structural similarity

Genes annotated directly (13):
- Abcc1 (ATP binding cassette subfamily C member 1): involved in, IMP PMID:17141959
- C1s (complement C1s): involved in, IEP PMID:9524231
- Cdh2 (cadherin 2): involved in, ISS; ISO
- Erbb2 (erb-b2 receptor tyrosine kinase 2): involved in, IGI with Notch1 PMID:12853432; IEA
- Metrn (meteorin, glial cell differentiation regulator): acts upstream of or within, ISO | involved in, IBA
- Mmp24 (matrix metallopeptidase 24): involved in, ISS; IEA; ISO
- Nfib (nuclear factor I/B): involved in, ISO
- Notch1 (notch receptor 1): acts upstream of or within, ISO | involved in, IEA
- Pax2 (paired box 2): involved in, ISO
- Plp1 (proteolipid protein 1): involved in, IMP PMID:1384273; IMP PMID:7674382
- Pou3f1 (POU class 3 homeobox 1): involved in, IDA PMID:1975954
- Reln (reelin): acts upstream of or within, ISO | involved in, ISS
- Tuba1a (tubulin, alpha 1A): involved in, ISO

Genes annotated directly: acts upstream of or within, ISO (14):
- Dtx1 (deltex E3 ubiquitin ligase 1)
- Klf15 (KLF transcription factor 15)
- Ascl1 (achaete-scute family bHLH transcription factor 1)
- Neurod4 (neuronal differentiation 4)
- Crb1 (crumbs cell polarity complex component 1)
- Igf1 (insulin-like growth factor 1)
- Fgf2 (fibroblast growth factor 2)
- Dner (delta/notch-like EGF repeat containing)
- Phox2b (paired-like homeobox 2b)
- Fgf5 (fibroblast growth factor 5)
- Fkrp (fukutin related protein)
- Arsg (arylsulfatase G)
- Gap43 (growth associated protein 43)
- Nrg1 (neuregulin 1)

Further genes annotated to more specific terms (233):
Abca2, Abl1, Abl2, Actr3, Adam22, Adgrg6, Adora2a, Afdn, Ager, Agt, Akt1, Akt2, Ano1, Apoe, App, Arhgef10, Aspa, B4galt5, B4galt6, Bace2, Bcl2, Bcl2l10, Bnip3, Bok, C1qa,
C5ar1, Cadm4, Ccdc39, Ccdc85c, Cd9, Cdk5, Cdkn2c, Cers5, Cers6, Cfh, Ckap5, Clu, Cnp, Cntf, Cntn1, Cntn2, Cntnap1, Cntnap2, Col6a1, Csf1r, Csk, Cspg5, Ctnnb1, Cul4b, Cyp11a1,
Dag1, Dicer1, Dll1, Dmd, Drd1, Dusp10, Eed, Egfr, Egr1, Egr2, Eif2b1, Eif2b2, Eif2b3, Eif2b4, Eif2b5, Emx1, Enpp1, Eomes, Erbb3, Ercc2, Exoc4, Fa2h, Fgf10, Fgfr3, Fpr2,
Gba1, Gcm1, Gfap, Gli3, Gpc1, Gpm6b, Gpr157, Gpr17, Grb2, Grk2, Grk5, Grn, Gsn, Gstp1, Hdac10, Hdac11, Hes1, Hes5, Hmbs, Hnrnpa2b1, Hras, Id2, Id4, Ifng, Ifngr1,
Il1b, Ilk, Itgam, Itgb4, Kcnj10, Kcnq3, Kras, Lama2, Lamb2, Lamc3, Large1, Lef1, Lgi4, Lif, Lpar1, Lrp1, Lrp6, Lyn, Mag, Map2k1, Map2k2, Mapk1, Mapk3, Mdk, Mecp2,
Med12, Met, Mettl14, Mettl3, Mfsd8, Mios, Mobp, Mt2, Muc3a, Mxra8, Myd88, Myoc, Myrf, Nab1, Nab2, Naglu, Ncmap, Ncstn, Ndp, Ndrg1, Nf1, Nfe2l1, Nfia, Nfix, Nkx2-1,
Nkx2-2, Nkx6-1, Nkx6-2, Nlgn3, Nr3c1, Nrros, Nsun5, Ntf3, Ntrk2, Ntrk3, Olig1, Olig2, Otx2, Pals1, Pard3, Pax6, Pdgfb, Phgdh, Pi4ka, Pick1, Plec, Plpp3, Pmp22, Pou3f2, Prx,
Psen1, Pten, Ptpn11, Ptpra, Ptprj, Ptprz1, Qki, Raf1, Rhoa, Robo1, Ror1, Ror2, Rtn4, S100a8, S100a9, S100b, Sh3tc2, Shh, Sirt2, Ski, Slc25a46, Slc8a3, Smarca4, Smo, Sod1,
Sos1, Sox10, Sox11, Sox13, Sox4, Sox5, Sox6, Sox8, Sox9, Srsf1, Stat3, Suz12, Tal1, Tcf7l2, Tenm4, Tfap2a, Tgfb1, Tlr2, Tlr4, Tnfrsf1a, Tppp, Trem2, Trpc4, Tspan2, Ttc21b,
Ulk4, Vim, Vps13a, Vps54, Vtn, Wasf3, Zeb2, Zfp488
